Kinase: DDR1 (discoidin domain receptor tyrosine kinase 1)
Species: Homo sapiens
Database: KEA3, Cheng.PPI library
Content: binding partners compiled by Cheng and colleagues

Interacting proteins (17):
COL2A1, RGS2, FRS2, TTR, BEND5, MAPK6, NUDT3, COL5A2, TM4SF1, COL11A1, COL3A1, NCK2, IRS1, SNAPIN, SHC1, SNRNP40, PLCG1
